calcium-dependent cell-matrix adhesion (GO:0016340)
Mus musculus, miEAA, GO Annotations indirect mature

microRNAs (4):
mmu-miR-30e-5p, mmu-miR-223-3p, mmu-miR-324-3p, mmu-miR-7b-5p
